Organism: Homo sapiens
Source: Harmonizome dataset HPO Gene-Disease Associations
Set type: phenotype
Association: gene-phenotype associations by mapping disease genes to disease phenotypes
Measurement: association by data aggregation

Genes (14):
SRD5A3, CREBBP, SEC23A, OFD1, GLI3, VHL, FLT4, RECQL4, DHCR7, EIF2AK4, RASA1, MGAT2, ESCO2, KDR

Set: capillary hemangiomas
Link: http://compbio.charite.de/hpoweb/showterm?id=HP:0005306
